dissection
Homo sapiens, Harmonizome dataset GeneRIF Biological Term Annotations

The separation and isolation of tissues for surgical purposes, or for the analysis or study of their structures. (Experimental Factor Ontology, EFO_0003856)

Set type: biological term
Association: gene-biological term associations from literature-supported statements describing functions of genes
Measurement: association by literature curation

Genes (74):
- BRCA1 (BRCA1 DNA repair associated)
- FBN1 (fibrillin 1)
- CD40 (CD40 molecule)
- NCOA4 (nuclear receptor coactivator 4)
- CRP (C-reactive protein)
- MMP12 (matrix metallopeptidase 12)
- S100A12 (S100 calcium binding protein A12)
- WFDC2 (WAP four-disulfide core domain 2)
- HGF (hepatocyte growth factor)
- CSK (C-terminal Src kinase)
- HMGA2 (high mobility group AT-hook 2)
- OLR1 (oxidized low density lipoprotein receptor 1)
- AR (androgen receptor)
- LIMK1 (LIM domain kinase 1)
- RETREG1 (reticulophagy regulator 1)
- ELN (elastin)
- MFAP5 (microfibril associated protein 5)
- F5 (coagulation factor V)
- APC (APC regulator of Wnt signaling pathway)
- MMP8 (matrix metallopeptidase 8)
- TNC (tenascin C)
- PGR (progesterone receptor)
- LAMA1 (laminin subunit alpha 1)
- SERPINE1 (serpin family E member 1)
- BRCA2 (BRCA2 DNA repair associated)
- UNC13D (unc-13 homolog D)
- ACTA2 (actin alpha 2, smooth muscle)
- BMP4 (bone morphogenetic protein 4)
- VDAC1 (voltage dependent anion channel 1)
- ADAM8 (ADAM metallopeptidase domain 8)
- NOTCH1 (notch receptor 1)
- ACE (angiotensin I converting enzyme)
- SMAD2 (SMAD family member 2)
- TARDBP (TAR DNA binding protein)
- FOXP3 (forkhead box P3)
- ELF4 (E74 like ETS transcription factor 4)
- SRC (SRC proto-oncogene, non-receptor tyrosine kinase)
- APOE (apolipoprotein E)
- RNASE3 (ribonuclease A family member 3)
- EFEMP2 (EGF-like fibulin extracellular matrix protein 2)
- TGFBR1 (transforming growth factor beta receptor 1)
- CDKN2A (cyclin dependent kinase inhibitor 2A)
- TBX1 (T-box transcription factor 1)
- CCL2 (C-C motif chemokine ligand 2)
- STAT3 (signal transducer and activator of transcription 3)
- MTA3 (metastasis associated 1 family member 3)
- MTHFR (methylenetetrahydrofolate reductase)
- NEWENTRY
- PSMD10 (proteasome 26S subunit, non-ATPase 10)
- ELANE (elastase, neutrophil expressed)
- ADAM15 (ADAM metallopeptidase domain 15)
- RAB27A (RAB27A, member RAS oncogene family)
- KIT (KIT proto-oncogene, receptor tyrosine kinase)
- DSTN (destrin, actin depolymerizing factor)
- FBLN5 (fibulin 5)
- AGT (angiotensinogen)
- HSPD1 (heat shock protein family D (Hsp60) member 1)
- MMP9 (matrix metallopeptidase 9)
- PHACTR1 (phosphatase and actin regulator 1)
- TNFRSF19 (TNF receptor superfamily member 19)
- LOXL1 (lysyl oxidase like 1)
- CFL1 (cofilin 1)
- HLA-DRB1 (major histocompatibility complex, class II, DR beta 1)
- TNNT2 (troponin T2, cardiac type)
- CACNA1B (calcium voltage-gated channel subunit alpha1 B)
- TGFB2 (transforming growth factor beta 2)
- FHL1 (four and a half LIM domains 1)
- MAPK1 (mitogen-activated protein kinase 1)
- CA9 (carbonic anhydrase 9)
- LUM (lumican)
- CD44 (CD44 molecule (IN blood group))
- STAT1 (signal transducer and activator of transcription 1)
- NOS3 (nitric oxide synthase 3)
- MYH11 (myosin heavy chain 11)
